Organism: Homo sapiens
Source: Human Phenotype Ontology gene annotations

Genes with this phenotype in their diseases (8):
- EYA1 (EYA transcriptional coactivator and phosphatase 1): branchiootorenal syndrome 1 (OMIM:113650)
- FIBP (FGF1 intracellular binding protein): tall stature-intellectual disability-renal anomalies syndrome (OMIM:617107, 1/1); Tall stature-intellectual disability-renal anomalies syndrome (ORPHA:500095, frequent)
- PAX2 (paired box 2): renal coloboma syndrome (OMIM:120330, occasional)
- RBM8A (RNA binding motif protein 8A): thrombocytopenia-absent radius syndrome (OMIM:274000, 1/1)
- SALL4 (spalt like transcription factor 4): Acro-renal-ocular syndrome (ORPHA:959, very frequent); Duane-radial ray syndrome (OMIM:607323)
- SIX1 (SIX homeobox 1): branchiootorenal syndrome 1 (OMIM:113650)
- SOX11 (SRY-box transcription factor 11): intellectual developmental disorder with microcephaly and with or without ocular malformations or hypogonadotropic hypogonadism (OMIM:615866, 1/2)
- STRA6 (signaling receptor and transporter of retinol STRA6): microphthalmia, syndromic 9 (OMIM:601186)

Phenotype: Renal malrotation
An abnormality of the normal developmental rotation of the kidney leading to an abnormal orientation of the kidney.
Identifier: HP:0004712
Synonyms: Abnormal rotation of the kidneys; Malrotation of the kidney
Parent terms: is a Abnormal renal morphology
Child terms with annotated genes: Axial malrotation of the kidney (1)
